Organism: Homo sapiens
Source: GenCC gene-disease validity submissions

Genes (1):
- RXYLT1 (ribitol xylosyltransferase 1): strong (autosomal recessive, Genomics England PanelApp); strong (autosomal recessive, PanelApp Australia) PMID:23217329 PMID:23519211; definitive (autosomal recessive, G2P) PMID:23217329 PMID:23519211

Disease: muscular dystrophy-dystroglycanopathy (congenital with brain and eye anomalies), type a, 10
Identifier: MONDO:0014022
